Organism: Caenorhabditis elegans
Source: WormEnrichr library GO Biological Process GeneRIF Predicted zscore
Set type: genes predicted for the term from their co-expression with genes already linked to it

Genes (200):
ima-1, act-2, Y37E11AL.3, pole-1, hcp-4, memi-3, rcor-1, dsh-2, puf-5, pup-2, ccep-97, mes-4, isw-1, ani-1, cdl-1, rsa-2, cdk-2, ced-2, tim-1, C08F8.3, chin-1, C50E3.5, Y48G1BL.5, R05H10.3, hcp-1,
dna-2, npp-8, C50B6.3, hrpf-2, K09E3.7, swsn-6, ung-1, sgo-1, top-2, H04D03.2, nasp-2, chk-1, rif-1.1, abi-1, smc-4, klp-19, mis-12, attf-2, clk-2, fem-3, asfl-1, orc-5, zen-4, hel-1, mcm-2,
unc-71, mut-7, dnsn-1, meg-2, snpc-4, fbxa-206, psf-3, ulp-2, picc-1, cyk-4, exo-3, npp-10, gld-3, F33E11.3, icp-1, R04D3.3, Y4C6B.1, F40F8.11, ifet-1, gon-14, B0432.10, Y50D4C.6, glp-1, gon-4, hat-1,
efl-1, F56D2.2, scc-3, T07F8.4, cdc-5L, C50F2.2, hsr-9, athp-1, egg-3, eelo-1, unc-59, pold-1, dscc-1, skp-1, smgl-2, tag-266, pcn-1, mre-11, scc-1, cdc-6, rad-51, nse-4, orc-1, him-1, mcm-7,
orc-4, memi-2, par-2, mrg-1, pri-1, smc-6, cbpl-1, rfc-3, nos-1, puf-6, T24D1.2, swsn-7, blos-9, capg-1, sys-1, dog-1, wago-1, rnr-1, mbtr-1, mex-1, gyg-2, srgp-1, gsox-1, brc-1, pola-1,
grp-1, oops-1, sup-17, nefr-1, hda-3, W06B4.1, wdr-5.3, rmh-1, ztf-8, ing-3, rfc-2, mcm-10, mip-2, F07H5.10, pqn-59, tdpt-1, C16A3.2, T19H12.2, C16C8.12, deps-1, hcp-6, brf-1, Y119C1A.1, pig-1, rpb-3,
cye-1, drsh-1, spr-5, swsn-2.2, oma-2, jhdm-1, cdk-1, rga-3, lin-65, ztf-20, C13G5.2, ari-1.4, wee-1.3, dpl-1, haps-1, secs-1, lex-1, samp-1, tam-1, memi-1, ced-9, asps-1, gtf-2H3, mdt-20, har-2,
hpr-17, mex-5, ergo-1, apr-1, bmk-1, B0205.1, C49F5.6, pid-3, fsn-1, plk-1, set-21, nemp-1, set-14, Y43E12A.3, htz-1, smc-5, gfl-1, vrk-1, gpd-1, citk-2, lin-54, bub-3, F26A1.1, msh-6, mei-1

Gene set: apoptotic DNA fragmentation (GO:0006309)
